Organism: Caenorhabditis elegans
Source: Alliance of Genome Resources disease annotations
Evidence codes: IEA electronic annotation

Associated genes (6):
- C34F11.5 (Tyrosine-protein kinase): implicated via orthology, IEA based on ZAP70 (Hsa)
- K09B11.5 (Tyrosine-protein kinase): implicated via orthology, IEA based on ZAP70 (Hsa)
- kin-21 (Tyrosine-protein kinase): implicated via orthology, IEA based on ZAP70 (Hsa)
- T25B9.5 (Tyrosine-protein kinase): implicated via orthology, IEA based on ZAP70 (Hsa)
- Y52D5A.2 (Tyrosine-protein kinase): implicated via orthology, IEA based on ZAP70 (Hsa)
- Y69E1A.3 (Tyrosine-protein kinase): implicated via orthology, IEA based on ZAP70 (Hsa)

Disease: immunodeficiency 48
A T cell deficiency characterized by a selective T cell defect where circulating T cells exclusively express CD4, CD3, and T-cell receptor-alpha/beta and not CD8 on their surfaces that has material basis in homozygous or compound heterozygous mutation in the ZAP70 gene on chromosome 2q11.2.
Identifier: DOID:0111943
Synonyms: combined immunodeficiency due to ZAP70 deficiency; IMD48; selective T-cell defect; STCD; ZAP70-related SCID; ZAP70-related severe combined immunodeficiency
Parent terms: is a autosomal recessive disease; is a T cell deficiency; is a severe combined immunodeficiency
